# increased protein localization to nucleus during cellular response to hydroxyurea

Organism: Schizosaccharomyces pombe
Source: PomBase single-locus phenotype annotations

A cell phenotype observed in the vegetative growth phase of the life cycle in which the localization of a protein to the nucleus is increased during a cellular response to hydroxyurea.

Genes whose perturbation gives this phenotype (1):
- pcf1 (histone H3-H4 chaperone, CAF assembly factor (CAF-1) complex subunit A Pcf1): pcf1+ (wild_type, Overexpression, microscopy) PMID:24478943

Identifier: FYPO:0005339
Synonyms: increased protein localisation to nucleus during cellular response to hydroxyurea; increased protein localization to nucleus during cellular response to HU; increased protein localization to nucleus during cellular response to hydroxyurea during vegetative growth
Parent terms: is a increased protein localization to nucleus during vegetative growth
